Organism: Rattus norvegicus
Source: miEAA, GO Annotations indirect mature

microRNAs (2):
- rno-miR-133a-5p
- rno-miR-141-3p

microRNA set: apolipoprotein A-I-mediated signaling pathway (GO:0038027)
